regulation of postsynaptic specialization assembly (GO:0099150)
Mus musculus, miEAA, GO Annotations indirect mature

microRNAs (34):
- mmu-let-7b-5p
- mmu-miR-1187
- mmu-miR-1192
- mmu-miR-129-5p
- mmu-miR-136-5p
- mmu-miR-146a-5p
- mmu-miR-149-5p
- mmu-miR-15a-5p
- mmu-miR-17-5p
- mmu-miR-24-3p
- mmu-miR-26a-5p
- mmu-miR-297a-5p
- mmu-miR-297b-5p
- mmu-miR-297c-5p
- mmu-miR-340-5p
- mmu-miR-342-3p
- mmu-miR-3470b
- mmu-miR-34b-5p
- mmu-miR-362-5p
- mmu-miR-377-3p
- mmu-miR-466a-5p
- mmu-miR-466e-5p
- mmu-miR-466h-5p
- mmu-miR-466j
- mmu-miR-466m-5p
- mmu-miR-466n-5p
- mmu-miR-466p-5p
- mmu-miR-466q
- mmu-miR-495-3p
- mmu-miR-592-5p
- mmu-miR-669m-5p
- mmu-miR-669n
- mmu-miR-758-3p
- mmu-miR-7b-5p
